# vacuolar acidification (GO:0007035)

Organism: Homo sapiens
Source: miEAA, GO Annotations indirect mature

microRNAs (370):
hsa-let-7a-5p, hsa-let-7b-5p, hsa-let-7c-5p, hsa-let-7d-5p, hsa-let-7e-5p, hsa-let-7f-5p, hsa-let-7g-5p, hsa-let-7i-5p, hsa-miR-1-3p, hsa-miR-106a-5p, hsa-miR-106b-5p, hsa-miR-1183, hsa-miR-1199-3p, hsa-miR-122-5p, hsa-miR-1226-3p, hsa-miR-1226-5p, hsa-miR-1228-3p, hsa-miR-1233-5p, hsa-miR-1236-3p, hsa-miR-1237-5p, hsa-miR-124-3p, hsa-miR-1247-3p, hsa-miR-1249-5p, hsa-miR-1250-3p, hsa-miR-125a-3p,
hsa-miR-1267, hsa-miR-1273h-5p, hsa-miR-1276, hsa-miR-1283, hsa-miR-1286, hsa-miR-129-5p, hsa-miR-130a-3p, hsa-miR-130b-3p, hsa-miR-132-3p, hsa-miR-1321, hsa-miR-138-1-3p, hsa-miR-140-3p, hsa-miR-143-3p, hsa-miR-145-5p, hsa-miR-1468-3p, hsa-miR-148b-3p, hsa-miR-149-3p, hsa-miR-153-5p, hsa-miR-155-5p, hsa-miR-15a-5p, hsa-miR-15b-5p, hsa-miR-16-5p, hsa-miR-17-5p, hsa-miR-181a-5p, hsa-miR-182-5p,
hsa-miR-1827, hsa-miR-185-5p, hsa-miR-186-5p, hsa-miR-1908-3p, hsa-miR-1910-3p, hsa-miR-1915-3p, hsa-miR-194-5p, hsa-miR-196a-3p, hsa-miR-196a-5p, hsa-miR-196b-3p, hsa-miR-196b-5p, hsa-miR-197-3p, hsa-miR-19a-3p, hsa-miR-19b-3p, hsa-miR-204-3p, hsa-miR-205-5p, hsa-miR-20a-3p, hsa-miR-20a-5p, hsa-miR-20b-5p, hsa-miR-2113, hsa-miR-218-5p, hsa-miR-219b-3p, hsa-miR-223-5p, hsa-miR-2276-5p, hsa-miR-24-3p,
hsa-miR-2467-3p, hsa-miR-26b-5p, hsa-miR-299-5p, hsa-miR-301a-3p, hsa-miR-301b-3p, hsa-miR-302a-5p, hsa-miR-302f, hsa-miR-30a-3p, hsa-miR-30a-5p, hsa-miR-30b-3p, hsa-miR-30c-1-3p, hsa-miR-30c-2-3p, hsa-miR-30d-3p, hsa-miR-30e-3p, hsa-miR-3122, hsa-miR-3130-3p, hsa-miR-3133, hsa-miR-3140-5p, hsa-miR-3145-5p, hsa-miR-3147, hsa-miR-3149, hsa-miR-3155a, hsa-miR-3155b, hsa-miR-3158-5p, hsa-miR-3160-3p,
hsa-miR-3175, hsa-miR-3177-3p, hsa-miR-3178, hsa-miR-3187-3p, hsa-miR-3190-5p, hsa-miR-3195, hsa-miR-320a-3p, hsa-miR-320e, hsa-miR-323b-3p, hsa-miR-329-3p, hsa-miR-335-3p, hsa-miR-335-5p, hsa-miR-339-5p, hsa-miR-33a-5p, hsa-miR-33b-5p, hsa-miR-342-3p, hsa-miR-3606-3p, hsa-miR-3609, hsa-miR-361-5p, hsa-miR-3612, hsa-miR-3613-3p, hsa-miR-3614-5p, hsa-miR-362-3p, hsa-miR-3622a-5p, hsa-miR-3661,
hsa-miR-3666, hsa-miR-367-5p, hsa-miR-3674, hsa-miR-3675-3p, hsa-miR-3678-3p, hsa-miR-3681-5p, hsa-miR-3689a-3p, hsa-miR-3689b-3p, hsa-miR-3689c, hsa-miR-3692-3p, hsa-miR-377-5p, hsa-miR-383-3p, hsa-miR-3913-5p, hsa-miR-3926, hsa-miR-3941, hsa-miR-3942-3p, hsa-miR-3942-5p, hsa-miR-411-5p, hsa-miR-421, hsa-miR-423-3p, hsa-miR-4257, hsa-miR-4263, hsa-miR-4284, hsa-miR-4292, hsa-miR-4295,
hsa-miR-4305, hsa-miR-4306, hsa-miR-4311, hsa-miR-4316, hsa-miR-4328, hsa-miR-4425, hsa-miR-4433a-5p, hsa-miR-4433b-5p, hsa-miR-4435, hsa-miR-4436a, hsa-miR-4436b-3p, hsa-miR-4446-5p, hsa-miR-4458, hsa-miR-4466, hsa-miR-4487, hsa-miR-4488, hsa-miR-4500, hsa-miR-450a-1-3p, hsa-miR-4510, hsa-miR-4523, hsa-miR-4530, hsa-miR-4537, hsa-miR-454-3p, hsa-miR-455-3p, hsa-miR-4632-5p,
hsa-miR-4640-3p, hsa-miR-4640-5p, hsa-miR-4644, hsa-miR-4646-5p, hsa-miR-4648, hsa-miR-4649-3p, hsa-miR-4652-3p, hsa-miR-4662a-3p, hsa-miR-4690-3p, hsa-miR-4693-3p, hsa-miR-4695-5p, hsa-miR-4697-5p, hsa-miR-4701-5p, hsa-miR-4703-5p, hsa-miR-4704-5p, hsa-miR-4708-5p, hsa-miR-4716-5p, hsa-miR-4720-3p, hsa-miR-4722-5p, hsa-miR-4726-3p, hsa-miR-4726-5p, hsa-miR-4727-3p, hsa-miR-4728-5p, hsa-miR-4735-5p, hsa-miR-4739,
hsa-miR-4744, hsa-miR-4747-5p, hsa-miR-4754, hsa-miR-4755-3p, hsa-miR-4755-5p, hsa-miR-4756-5p, hsa-miR-4761-3p, hsa-miR-4764-3p, hsa-miR-4766-5p, hsa-miR-4768-3p, hsa-miR-4770, hsa-miR-4775, hsa-miR-4778-5p, hsa-miR-4781-3p, hsa-miR-4786-5p, hsa-miR-4793-5p, hsa-miR-4804-3p, hsa-miR-484, hsa-miR-485-5p, hsa-miR-486-3p, hsa-miR-5000-3p, hsa-miR-5003-5p, hsa-miR-5006-3p, hsa-miR-5008-5p, hsa-miR-5010-3p,
hsa-miR-503-5p, hsa-miR-504-5p, hsa-miR-508-5p, hsa-miR-5091, hsa-miR-513a-3p, hsa-miR-513b-5p, hsa-miR-513c-3p, hsa-miR-516a-3p, hsa-miR-516b-3p, hsa-miR-5195-3p, hsa-miR-5196-3p, hsa-miR-5196-5p, hsa-miR-519a-3p, hsa-miR-519b-3p, hsa-miR-519c-3p, hsa-miR-519d-3p, hsa-miR-520g-3p, hsa-miR-520h, hsa-miR-526b-3p, hsa-miR-544a, hsa-miR-548aa, hsa-miR-548ah-5p, hsa-miR-548aj-5p, hsa-miR-548an, hsa-miR-548ap-3p,
hsa-miR-548aw, hsa-miR-548az-5p, hsa-miR-548f-5p, hsa-miR-548g-5p, hsa-miR-548l, hsa-miR-548n, hsa-miR-548s, hsa-miR-548t-3p, hsa-miR-548t-5p, hsa-miR-548x-5p, hsa-miR-558, hsa-miR-564, hsa-miR-5685, hsa-miR-5690, hsa-miR-5692a, hsa-miR-5696, hsa-miR-570-3p, hsa-miR-5739, hsa-miR-576-5p, hsa-miR-579-3p, hsa-miR-583, hsa-miR-586, hsa-miR-588, hsa-miR-590-3p, hsa-miR-601,
hsa-miR-603, hsa-miR-6077, hsa-miR-6082, hsa-miR-6086, hsa-miR-6088, hsa-miR-6127, hsa-miR-6129, hsa-miR-6130, hsa-miR-6133, hsa-miR-6165, hsa-miR-629-5p, hsa-miR-631, hsa-miR-634, hsa-miR-642a-5p, hsa-miR-6499-3p, hsa-miR-650, hsa-miR-6500-3p, hsa-miR-651-3p, hsa-miR-6511a-5p, hsa-miR-6513-5p, hsa-miR-6515-5p, hsa-miR-6516-5p, hsa-miR-664b-3p, hsa-miR-665, hsa-miR-6721-5p,
hsa-miR-6731-5p, hsa-miR-6732-3p, hsa-miR-6735-5p, hsa-miR-6740-5p, hsa-miR-6746-5p, hsa-miR-675-5p, hsa-miR-6756-5p, hsa-miR-6760-5p, hsa-miR-6764-5p, hsa-miR-6766-5p, hsa-miR-6771-3p, hsa-miR-6771-5p, hsa-miR-6778-5p, hsa-miR-6779-5p, hsa-miR-6780a-5p, hsa-miR-6785-5p, hsa-miR-6788-5p, hsa-miR-6791-5p, hsa-miR-6797-5p, hsa-miR-6799-5p, hsa-miR-6801-5p, hsa-miR-6809-5p, hsa-miR-6822-3p, hsa-miR-6827-5p, hsa-miR-6832-3p,
hsa-miR-6832-5p, hsa-miR-6839-3p, hsa-miR-6840-3p, hsa-miR-6843-3p, hsa-miR-6846-5p, hsa-miR-6848-3p, hsa-miR-6848-5p, hsa-miR-6849-3p, hsa-miR-6849-5p, hsa-miR-6851-3p, hsa-miR-6853-5p, hsa-miR-6863, hsa-miR-6873-5p, hsa-miR-6878-5p, hsa-miR-6879-5p, hsa-miR-6883-5p, hsa-miR-6884-5p, hsa-miR-6886-3p, hsa-miR-6892-3p, hsa-miR-6895-5p, hsa-miR-7106-5p, hsa-miR-7160-5p, hsa-miR-7162-5p, hsa-miR-744-5p, hsa-miR-760,
hsa-miR-769-3p, hsa-miR-7843-5p, hsa-miR-7847-3p, hsa-miR-7977, hsa-miR-8055, hsa-miR-8057, hsa-miR-8085, hsa-miR-8485, hsa-miR-873-3p, hsa-miR-877-3p, hsa-miR-877-5p, hsa-miR-887-5p, hsa-miR-9-5p, hsa-miR-92a-1-5p, hsa-miR-92a-3p, hsa-miR-92b-5p, hsa-miR-93-5p, hsa-miR-95-5p, hsa-miR-9500, hsa-miR-98-5p
